# drug induced gene expression variant

Organism: Caenorhabditis elegans
Source: WormBase phenotype annotations

Gene expression of an animal is not influenced by drug treatment in the same manner as control animals.

Genes whose perturbation gives this phenotype (14):
- 21ur-15583 (ncRNA): (allele) WBPaper00033094
- gpa-3 (Guanine nucleotide-binding protein alpha-3 subunit): (allele) WBPaper00035254
- mdt-15 (Mediator of RNA polymerase II transcription subunit 15): (allele) WBPaper00031850
- ire-1 (Serine/threonine-protein kinase;non-specific serine/threonine protein kinase): (allele) WBPaper00005044; (allele) WBPaper00032521
- cysl-1 (Cysteine synthase 1): (allele) WBPaper00066133
- pmk-1 (Mitogen-activated protein kinase pmk-1): (allele) WBPaper00033094
- vhl-1 (von Hippel-Lindau tumor suppressor homolog): (allele) WBPaper00040863
- tpa-1 (Protein kinase C-like 1): (allele) WBPaper00033094
- aak-2 (5'-AMP-activated protein kinase catalytic subunit alpha-2): (allele) WBPaper00035656
- srbc-64 (Serpentine Receptor, class BC (Class B-like)): (allele) WBPaper00035254
- srbc-66 (Serpentine Receptor, class BC (Class B-like)): (allele) WBPaper00035254
- tir-1 (ADP-ribosyl cyclase/cyclic ADP-ribose hydrolase;NAD(+) hydrolase tir-1;Sterile alpha and TIR motif-containing protein 1): (allele) WBPaper00033094
- hif-1 (Hypoxia-inducible factor 1;PAS domain-containing protein): (allele) WBPaper00040550; (RNAi) WBPaper00040550
- skn-1 (BZIP domain-containing protein;Protein skinhead-1): (RNAi) WBPaper00037612

Identifier: WBPhenotype:0001838
Parent terms: is a gene expression variant
